Organism: Homo sapiens
Source: ChEA3, ENCODE ChIP-seq library
Content: genes bound by the factor in one ENCODE ChIP-seq experiment

Putative targets (983):
ABCB6 ABCC8 ABHD2 ABHD5 ABLIM2 ABTB3 ACAD8 ACAN ACD ACSL6 ACTA1 ACTL6B ACVR1 ACVR1C ACYP1 ADAM15 ADAM6 ADCYAP1 ADORA1 ADPRS ADRA2A AGAP2-AS1 AGO1 AGPAT5 AHCTF1
AHNAK2 ALG2 ALG3 ALK ALKBH6 ALPI AMACR AMER3 AMOTL2 ANK1 ANK3 ANKHD1 ANKHD1-EIF4EBP3 ANKRD13B ANKRD29 ANKRD34C ANKRD37 ANKRD63 ANKS3 ANO8 ANXA5 AP3B2 APBB1 APLN ARF4
ARL4C ARR3 ARRB1 ARVCF ASB13 ASIC1 ASPHD1 ATAD2 ATOH1 ATP1A1 ATP5MC2 ATP6V0A1 ATP6V1B2 ATP6V1D AVPR1A AZI2 B3GAT2 B4GALNT4 B9D1 BABAM2 BARHL1 BATF2 BCDIN3D BCL7A BDKRB2
BDNF BEGAIN BEX1 BEX2 BICDL1 BMF BMPR2 BNIP1 BOD1L1 BPIFA4P BRINP1 BRSK2 BSN BSN-DT BSX BTF3 C2CD3 C2CD4A C2CD4C CA10 CABP1 CACNA1B CACNA1E CACNG2 CACNG3
CACNG4 CADPS CALB1 CALCOCO2 CAMK2N2 CAMKV CARMIL3 CARTPT CASD1 CASKIN2 CBLB CBLN1 CBX3 CCDC107 CCDC159 CCDC6 CCDC92 CCK CCL17 CDC42EP2 CDH2 CDH22 CDH24 CDK17 CDK19
CDK5R1 CDK5R2 CDK5RAP1 CDKN2B CEACAM18 CEACAM5 CELF3 CELF4 CELF6 CELSR3 CEMIP CENPB CEP350 CHAT CHCHD4 CHGA CHGB CHKA CHPF CHRM4 CHRNA2 CHRNB2 CIAO2A CIAPIN1 CKMT2
CLDN4 CLEC10A CLIC4 CLRN1 CLRN1-AS1 CLVS1 CMAS CNDP2 CNGA3 CNRIP1 CNTN1 CNTN2 CNTNAP2 CNTNAP5 COL5A3 COQ2 COQ6 COQ9 CPEB2 CPLX1 CPLX2 CPLX3 CPNE4 CPNE9 CPZ
CRB2 CREG2 CRH CRIP2 CRMP1 CRTC1 CRY2 CRYBA2 CST6 CTNNA2 CTNNB1 CTXN2 CYB5R4 CYP26A1 CYP2B6 CYP2D6 DAPK3 DBX1 DDI1 DDX1 DDX25 DDX39B DDX46 DEFA4 DENND1A
DGCR5 DHX57 DHX58 DIABLO DIDO1 DIRAS1 DISP2 DISP3 DKK3 DLGAP3 DNER DNMT3A DOCK9 DPH2 DPH5 DPP10 DPP8 DPYSL2 DPYSL4 DRD2 DRD3 DUT DVL3 DYNLL2 E2F3
ECE2 ECSIT EDN1 EFCAB7 EFNB1 EGR4 EIF2S1 EIF3A EIF4E2 EIF5A ELAVL3 ELMOD3 ELOVL2 EMC6 EML2 EMP1 ENOPH1 ENOX1 EPAS1 EPC2 EPHA10 ERH ERVK13-1 ETNK1 EXOSC1
EXOSC3 FAM161B FAM177A1 FAM234B FAM24A FAM43A FAM78B FAM89A FAM91A1 FBLL1 FBXL15 FBXL16 FBXO45 FCRLB FERD3L FGD2 FGF11 FGF12 FGF18 FGFBP3 FGFRL1 FIGN FMN2 FMO4 FOSL2
FOXN4 FRA10AC1 FREM3 FSTL4 FSTL5 GABARAPL2 GABBR2 GABRA1 GABRB3 GABRD GABRG2 GAD1 GAD2 GALNT13 GALNT9 GAPVD1 GAREM2 GCM2 GDAP1 GDAP1L1 GDF6 GEMIN8P4 GFI1B GHSR GJA10
GJD2 GLRA1 GLRA2 GLRA3 GNAO1 GNG4 GNPAT GOLGA7B GOT1 GPIHBP1 GPN2 GPR135 GPR158 GPR35 GPR6 GPR78 GPRC5A GPRIN1 GPS2 GRIA2 GRID1 GRIK2 GRIN1 GRIN2A GRIN3A
GRM1 GRM2 GRM4 GSX1 GTF3C3 GUCY1A2 GUCY2EP GULP1 H1-4 H19 H2BC5 HADHA HADHB HAUS7 HBA1 HBA2 HCN1 HCN2 HCN3 HDAC3 HDAC6 HEBP2 HES1 HES2 HES3
HEXIM2 HFM1 HHATL HIC1 HMGN2 HNF1A HNRNPA2B1 HNRNPA3 HNRNPD HNRNPDL HNRNPH3 HNRNPL HPCA HPCAL4 HPS4 HRH3 HS3ST2 HSBP1 HSP90AA1 HTR1A HTR5A IFIT1B IGSF9 IKBKG IL10RB
IL17F IL18BP IL6 INA INSM2 IPO13 ITGB3BP ITIH1 JAK1 JKAMP KCNB1 KCNC1 KCNC2 KCNH4 KCNH6 KCNH7 KCNH8 KCNIP2 KCNJ6 KCNK12 KCNK3 KCNMA1 KCNQ2 KCNS2 KCNV1
KCTD14 KIAA0319L KIAA0753 KIF18B KLHL2 KLHL25 KLHL35 KLHL42 KLHL7 KLLN KMT2A KRT17 KRT33A KRT86 KRTAP4-1 L1CAM LAMB3 LAMP5 LATS1 LBX2 LCP1 LDLRAP1 LETMD1 LGR5 LHFPL4
LHFPL5 LHX1 LHX3 LIMD2 LIN28A LINC00273 LINC00485 LIPA LIPG LOX LRCH1 LRCH3 LRIT2 LRP11 LRP12 LRP3 LRP6 LRRC14 LRRC24 LYPLA2 MADD MAFG MAGEF1 MAL2 MAN2C1
MANEAL MAP1B MAP3K9 MAPK11 MAPK7 MAPK8IP1 MAPK8IP2 MARCHF11 MARCHF4 MATCAP1 MB21D2 MBP MCEE MCL1 MED22 MEF2D MEFV MEGF6 MEX3B MFSD12 MGAT2 MGAT5B MICU1 MID1 MILIP
MIR1179 MIR1224 MIR124-2 MIR124-3 MIR1253 MIR1257 MIR1260A MIR1282 MIR132 MIR133B MIR137 MIR139 MIR184 MIR212 MIR219A2 MIR219B MIR3131 MIR3615 MIR3648-1 MIR3649 MIR4310 MIR4462 MIR4523 MIR4685 MIR548AN
MIR575 MIR663A MIR663B MIR675 MIR7-3 MIR7-3HG MKI67 MMP24 MNAT1 MOGAT1 MORN2 MPHOSPH10 MRPL11 MRPL44 MRPL48 MRPS16 MRPS2 MRPS24 MRS2 MT1DP MT1IP MTERF4 MTF2 MUL1 MYO1A
MYO1D MYO7A MYRIP MYT1 MYT1L NAA38 NAB2 NABP2 NALF2 NAT8B NAT9 NCDN NCOA5 NDUFA5 NEFH NEFM NEK9 NELFA NELFB NENF NEUROD1 NEUROD4 NEUROG2 NFASC NFE2L2
NFKB2 NHERF1 NIM1K NLRP6 NMBR NMNAT2 NMS NOA1 NOL3 NOTUM NPAS4 NPC1 NPDC1 NPPA NPPB NPTXR NR6A1 NRBP1 NRIP1 NRSN1 NRXN1 NSG2 NSL1 NT5C2 NTPCR
NTSR2 NUDT3 NUP35 NXPH1 NYAP2 OAZ1 OGA OGDHL OLFM1 OLFM3 ONECUT2 OPA1 OPRM1 OPTC OR1E1 OR1E2 OR1I1 OR2Z1 OR4X2 OS9 OSGIN1 OSTM1 OTOP3 P2RX5 P2RX5-TAX1BP3
P2RX7 PADI4 PANX3 PAPSS1 PAQR4 PARD6A PAX5 PAXBP1-AS1 PBLD PBX3 PCDH8 PCDHA11 PCDHGA4 PCIF1 PCLO PCSK1 PCSK1N PCSK2 PDCD1LG2 PDCD7 PDE1B PDE2A PDE6D PDZD4 PENK
PEX5L PGR PHF12 PHF14 PHF21B PHYHIPL PI15 PIGH PIRT PITX3 PJA2 PKP1 PLA2G4C PLBD2 PLD2 PLEC PLEKHF1 PLEKHH3 PMAIP1 PNMA2 PODXL2 POLR1C POLR2A POLR2B POLR2L
POU3F1 POU4F2 POU4F3 PPA1 PPFIA3 PPM1E PPM1L PPM1N PPME1 PPP3R2 PPP4R3A PRG3 PRKCD PRLHR PRMT8 PROM1 PRSS36 PRSS45P PRSS50 PRTG PRUNE2 PRXL2B PSD PSMB6 PSMB7
PSMG4 PTEN PTGR1 PTPN18 PTPRN PTPRN2 PTPRO PTPRR PTPRT PUS3 PYY2 QSER1 QSOX2 RAB11FIP4 RAB28 RAB37 RAB39A RAB3C RAB41 RABGAP1 RAI14 RAMP2 RAPGEFL1 RARRES2 RARS1
RASL11A RBKS RBM45 RECQL4 RELL2 RESP18 REST RETSAT RFX4 RGL4 RGS17 RGS7 RGS8 RIC3 RIMKLA RIMS1 RIMS2 RIPOR3 RMRP RNF13 RNF19B RNF213 RNF222 RNF44 ROBO3
RPF1 RPH3A RPL11 RPL13 RPL29 RPL3 RPL31 RPL36AL RPL5 RPL7A RPRM RPS14 RPS15 RPS6 RPS7 RPS8 RSF1 RTN2 RTN4R RUNDC3A RUNDC3B RXFP3 RYR1 S100A10 S100PBP
SAP30 SARM1 SASH3 SCAMP5 SCAP SCD SCG2 SCG3 SCGN SCHIP1 SCN1A SCN2A SCN3B SCN8A SCNN1G SCRT1 SCRT2 SDSL SEC11C SEC14L2 SEC14L5 SEC61B SEPHS1 SERPINA10 SERPINC1
SEZ6 SEZ6L SEZ6L2 SF1 SGMS1 SHISAL1 SIRT7 SIX6 SKIC8 SKOR1 SLC17A6 SLC1A4 SLC22A4 SLC25A13 SLC25A21 SLC26A4 SLC35B1 SLC35D3 SLC35F1 SLC35F4 SLC35G2 SLC36A4 SLC38A12 SLC38A6 SLC39A3
SLC39A9 SLC5A1 SLC5A4 SLC68A1 SLC6A5 SLC7A14 SLC8A2 SLC9A1 SLITRK1 SMPD3 SNAP25 SNHG12 SNORA16A SNORA44 SNORA61 SNORA71D SNORD24 SNORD36A SNORD36B SNORD43 SNORD46 SNORD55 SNORD68 SNORD88A SNORD88B
SNTG1 SNX1 SNX18 SPAG9 SPAST SPINT3 SPIRE2 SQOR SRRD SRRM3 SRRM4 SST ST8SIA3 STMN2 STMN3 STRIP2 STX16 STX16-NPEPL1 STXBP5L SUV39H2 SVOP SYN1 SYNDIG1L SYNJ1 SYP
SYT13 SYT14 SYT4 SYT5 SYT6 TAAR5 TAF5 TALDO1 TAOK1 TAOK3 TATDN3 TAX1BP3 TBC1D30 TFRC TGM5 THYN1 TIGD1 TIGD3 TIMM44 TKT TLCD3B TMED1 TMED2 TMEM121B TMEM131L
TMEM145 TMEM151A TMEM151B TMEM170B TMEM179 TMEM181 TMEM196 TMEM198 TMEM205 TMEM229A TMEM242 TMEM43 TMEM61 TMTC1 TNFRSF14 TNFRSF6B TNFSF15 TNNI3 TNR TNS2 TOB2 TOP3B TPH2 TPSG1 TRIM4
TRIM47 TRIM67 TRIM9 TRMT5 TRMT61A TRMU TRPC7 TRPV1 TSEN54 TSPAN4 TSPOAP1 TTC39B TTC9B TTLL11 TUBB3 TUSC2 TUT1 TXNDC17 UCN UNC13A UNC13D UNC45A UNC80 UNKL USF1
USP30 VDR VEZF1 VGF VIL1 VIP VSTM2A VSTM2L VSX1 VTI1A VTRNA1-1 VTRNA1-2 VTRNA1-3 VWC2L WASF2 WDR11 WDR17 WDR20 WDR53 WDR74 WDR89 XKR4 XKR7 XYLB YARS1
YIF1A YIPF3 YPEL3 ZBTB10 ZBTB4 ZC3H6 ZDHHC16 ZDHHC22 ZDHHC6 ZDHHC8BP ZG16B ZNF10 ZNF197 ZNF274 ZNF276 ZNF282 ZNF326 ZNF367 ZNF579 ZNF595 ZNF655 ZNF664 ZNF688 ZNF696 ZNF718
ZNF768 ZNF79 ZNHIT3 ZSCAN4 ZSWIM1 ZSWIM5 ZSWIM6 ZSWIM8

Experiment (factor, cell type, genome): REST ECC1 HG19
